Cell type: Epithelial cell, Embryos
Species: Danio rerio
Database: singleCellBase
Subtypes: Retina pigment epithelium
Papers: A single-cell transcriptome atlas for zebrafish development
Tissue: Embryos

Markers, PMID 31782996 (1):
gja1b
